# Secretory cells, Endometrium

Organism: Homo sapiens
Source: singleCellBase
Tissue: Endometrium

Markers, PMID 32686114 (2):
MPST, PAX8

Markers, PMID 32686114 (1):
MPST

Papers: Single cell transcriptomes of normal endometrial derived organoids uncover novel cell type markers and cryptic differentiation of primary tumours
